Thrb (thyroid hormone receptor beta)
Mus musculus, DoRothEA, low-confidence levels D and E

Confidence scale: A (highest, curated) to E (lowest, predicted from motifs or co-expression)

Confidence E, negative mode of regulation (1):
- Cga (glycoprotein hormones, alpha subunit)

Confidence E, positive mode of regulation (712):
1700013H16Rik 1700040F15Rik 1700102P08Rik 2510002D24Rik 3830403N18Rik Aar2 AB124611 Abat Abca2 Abca5 Abcb5 Abcc9 Abhd3 Abr Acad8 Acer1 Ackr5 Acot10 Acot6 Acot9 Acp2 Actl9 Adamts13 Adamts15 Adamts17
Adamtsl2 Adcy5 Adcy7 Adcy9 Adgrg1 Adgrl3 Adipor1 Aga Agpat3 Agpat4 AI467606 Ak2 Akna Aldh1l1 Aldh3a1 Aldoa Aldoart1 Aldoart2 Allc Ammecr1 Ammecr1l Ampd3 Amt Anapc5 Ankrd24
Ankrd27 Ankrd33b Ankrd40 Ankrd9 Anks1b Ano1 Ano5 Ano6 Antxr2 Ap2s1 Apbb2 Apoa5 Apobr Aqp6 Ar Arfrp1 Arih2 Arl8b Asb16 Atl3 Atp13a4 Atp2a2 Atp9a B3glct BC025920
BC028528 Bcar1 Bcat2 Bckdha Bcl2 Best3 Bmpr1a Brat1 Brca1 Brd7 Btbd16 Btc C1qtnf1 C1qtnf7 Ca5a Cab39 Cab39l Cachd1 Cap2 Capn2 Card10 Cask Cav1 Cavin2 Cbfa2t2
Ccdc88a Ccdc88b Ccl3 Ccr8 Ccser2 Cd302 Cdh13 Cdk13 Cdkl1 Cdkn3 Cds2 Ceacam1 Ceacam10 Ceacam16 Ceacam19 Ceacam2 Cela3a Cela3b Cep126 Cep164 Cers2 Cfl2 Chchd1 Chrm3 Chrna3
Cidec Clasp1 Clec5a Cnnm4 Cnst Cntln Cntn1 Comp Cope Coro7 Cox6b1 Cpe Cpeb3 Crebl2 Crem Crtap Csde1 Csnk1g1 Csrp1 Cybrd1 Cyp2u1 D430019H16Rik Daam2 Dbr1 Dcaf6
Dcaf7 Dcbld2 Ddr2 Ddx19a Ddx19b Ddx39b Ddx54 Defb20 Dennd1c Dennd2d Deptor Dgkg Dhtkd1 Dhx30 Diaph2 Dio1 Dip2a Dip2c Dipk1a Dipk2a Dixdc1 Dmd Dmtn Dnaaf9 Dnah9
Dnajb4 Dnm2 Dock1 Dock11 Dock7 Dop1b Dot1l Dst Dstn Dusp19 E2f1 Ebf1 Eef2k Efcab14 Efcab3 Ehbp1 Ehd1 Ehmt1 Eif2ak1 Eif3d Eif4e Eif4e3 Elk3 Eml2 Epm2a
Ercc6l Ergic1 Extl1 Fam124b Fam162b Fam20b Fam220a Fbf1 Fbxl17 Fbxl3 Fermt1 Fermt2 Fgf8 Fhl1 Filip1 Filip1l Fkbp11 Flrt2 Fndc11 Foxn3 Foxp2 Frmd6 Fyco1 Gab1 Garem1
Gdpd3 Ghr Gid4 Gigyf2 Gkap1 Gkn2 Glrb Gnal Gpc4 Gpr20 Gpx4 Grap2 Grb7 Grpel2 Gsn Gulp1 H2az2 Has1 Hdac9 Hkdc1 Hlf Hmgb1 Hormad2 Hp1bp3 Hpn
Hs6st3 Hspb7 Htr2a Icam2 Idh3a Ids Ifi35 Ikbkb Ikzf4 Il11ra1 Il11ra2 Il2rg Il31 Ilf3 Inpp5a Ints3 Itfg2 Itgb1 Itih1 Izumo2 Jam3 Jazf1 Jcad Jpt2 Kat6b
Katna1 Kcnab2 Kcnb1 Kcnj12 Kcnma1 Kcnmb1 Kcp Kctd16 Kdelr1 Kdm4b Kdm7a Kidins220 Kif13a Kifc3 Klhl38 Klrd1 Kmt2c Kncn Large1 Lclat1 Lhpp Limch1 Lmna Lmo3 Lmod1
Lrig1 Lrit3 Lrrc2 Lrrk2 Ltk Lypd8 Magoh Map1b Map1lc3a Mapkap1 Mapkapk3 Mapt Mbd5 Mbnl1 Mdm4 Med15 Meis3 Mettl16 Mfap3l Mfsd1 Mier3 Mims2 Mitf Mknk2 Mlkl
Mlxipl Mocs2 Mpdz Mpp7 Mrps6 Msrb3 Mtfr1l Mturn Mvb12a Mxi1 Mxra8 Myh11 Myh6 Myh9 Myo9a Myod1 Myom1 Mypn Naa35 Nacad Nacc2 Nadk2 Nans Nbea Ncoa2
Ndrg3 Ndst1 Ndst2 Ndufaf4 Necab1 Negr1 Nek1 Nek7 Neo1 Nexn Nf2 Nfatc2ip Nfe2l1 Nfia Nid1 Nisch Nkiras1 Nlk Nlrc5 Nlrp10 Nlrp12 Nlrp2 Nlrp5 Nmrk2 Npas1
Npm3 Npnt Nr3c2 Nrf1 Nrxn3 Nsun4 Ntn4 Nucb1 Numbl Nxn Ocm Olfm2 Or10a4 Osbpl10 Osbpl1a Osbpl7 Oscp1 Osgin1 Osr1 Otogl Oxr1 P2rx7 Pabpc1l Palld Pam
Papolb Pard3 Pard3b Parm1 Parp6 Pax6 Pbld1 Pbld2 Pbx1 Pcdh7 Pde3a Pde5a Pdgfc Pdlim5 Pdzrn3 Pebp4 Pex19 Pglyrp1 Pgm1 Pgm5 Pgr Phyh Pid1 Pik3r1 Pitpnm2
Pja2 Pkd2 Pkig Pla2g4f Plcl1 Pld5 Plekha2 Plekha5 Plekhm1 Pln Plscr4 Plxdc2 Pnpla2 Polr2d Popdc1 Por Ppara Ppfibp1 Ppm1a Ppm1l Ppp1r9a Ppp2r3a Ppp2r5c Ppp2r5d Ppp3cb
Prkag2 Prkar1b Prkar2b Prkg1 Prkg2 Prkn Proca1 Prpf18 Prr14l Prrg3 Prss51 Prune1 Psapl1 Psma6 Psme3 Psmg3 Pstpip2 Ptger3 Ptpn14 Ptpn21 Ptprcap Ptprr Pygm R3hdm4 Rab11fip1
Rab19 Rabgap1 Ralgapa2 Rap1a Rapgefl1 Rassf3 Rbl2 Rbm39 Rcan2 Rcc2 Rev1 Rfc1 Rgs5 Rhot2 Rin1 Riok3 Ripk1 Rita1 Rnf150 Rnf180 Rnf38 Rock1 Rorb Rps6kc1 Rrbp1
Rrp12 Rtl5 Ruvbl2 S100a10 S100a14 S100a16 Samd8 Sap30l Sash1 Sash3 Satb1 Scn11a Scn2b Scrg1 Sec14l5 Sema5b Septin9 Serinc1 Serinc3 Serpinf1 Sestd1 Setd7 Sfpq Sgcb Sgsm1
Sh3rf1 Sh3yl1 Shd Shroom1 Sigirr Sipa1 Sirt1 Sirt6 Slain2 Slamf9 Slc12a6 Slc17a4 Slc18b1 Slc23a2 Slc24a3 Slc25a37 Slc25a42 Slc26a8 Slc2a12 Slc35a5 Slc36a3 Slc4a3 Slc6a12 Slmap Slx
Slxl1 Sly Smad3 Smim22 Snrnp70 Snrpn Snx18 Snx4 Snx7 Snx9 Sorbs1 Sorbs2 Sox13 Sox5 Spart Spata45 Spef1 Spin1 Spock1 Sptbn1 Srarp Srcap Srebf1 Stac Stk32c
Ston1 Stpg1 Stxbp5 Sycp3 Syde2 Syndig1l Syne1 Synpo2 Sytl1 Szrd1 Tab2 Tacc2 Taf7 Tagln2 Tagln3 Tars3 Tbc1d1 Tbc1d22a Tbl1x Tcaf1 Tcaim Tchhl1 Tead1 Tef Tes
Tet2 Tex44 Tfdp2 Tfr2 Tgfbr3 Tgif1 Thbs1 Them5 Ticam1 Tjp1 Tlcd4 Tle2 Tle3 Tlk1 Tln1 Tlr3 Tmcc2 Tmem106c Tmem132b Tmem150b Tmem181a Tmem190 Tmem200b Tmem236 Tmem245
Tmem45b Tmem47 Tmem52b Tmem54 Tmem91 Tmtc1 Tmx4 Tnrc6a Tns1 Top1mt Tor1aip1 Tpte Trabd Traf1 Trak1 Trak2 Trim12a Trim12c Trim16 Trim30a Trim30c Trim30d Trim5 Trim58 Trip10
Trmt112 Trpm2 Tslp Tspan2 Tspan33 Ttc24 Ttll7 Tuba1c Tubgcp6 Tulp2 Tusc3 Tvp23a Ube2g1 Ube2h Ube4b Ubr2 Ubxn2a Uimc1 Vezf1 Vkorc1l1 Vpreb1a Vpreb1b Vti1b Wasf3 Washc2
Wdfy3 Wdr47 Wdr55 Wdr59 Wdr64 Wdr7 Wdr70 Wdr93 Wfdc13 Wls Wnt11 Wnt5b Wwc2 Xlr Yap1 Yif1b Ypel5 Zbtb38 Zbtb4 Zc3h14 Zeb1 Zfp106 Zfp329 Zfp42 Zfp513
Zfp704 Zfp831 Zfp92 Zfpm2 Zfyve21 Zfyve9 Zgpat Zmpste24 Zmynd11 Zp3 Zranb1 Zyg11b
